Organism: Homo sapiens
Source: ChEA3 tissue library, retina
Content: genes co-expressed with the factor in samples of this tissue

Co-expressed genes (300):
SOX10, ADRA2C, ENTPD8, C14orf180, TREX1, NLRX1, DHRS3, CLCN2, IL34, TOM1, ABHD4, ST3GAL4, PRSS33, SLC4A2, TMEM109, CDHR5, EEIG1, VASN, PTK2B, HACL2, CRB3, PRDM16, KCNQ4, STIM1, ABCA2,
MRPS18A, NHERF1, TMEM205, TMEM51, SNTA1, TNFRSF14, FOLR1, LARGE2, TMEM125, PSKH1, VGLL4, SLC13A3, TPRN, RTKN, ATP13A1, CDH3, LIPE, ADAD2, SEMA4A, PRAP1, RHOBTB2, CHADL, SSNA1, TMEM235, ABR,
RTP4, TSKU, LSR, ACOX2, SLC16A8, CPZ, CD79B, UPK3A, ZBTB47, PLCD1, PRKCQ, VPS18, SLC35E4, ABCB9, DLK2, CYB5R2, ACY1, TEX2, SPNS3, UNC13D, SOSTDC1, HBZ, TSC22D4, PTGDS, SLC22A8,
MUL1, RAB38, PLXNB3, ZNF511-PRAP1, ARAF, KLHL21, NFIX, CLTRN, SCARB1, SERPINF2, CLIC3, TRIM47, SHISA5, ASPG, PLAAT3, ALDH9A1, BMP7, GPAA1, FGFRL1, ERMN, SFRP5, RENBP, BAIAP2, RGS14, EPB41L4B,
PEX11G, TRPV4, KLK11, GSX2, TMEM151A, CYP27A1, OCA2, BTC, LCN12, SLC7A5, TXNDC11, CYP2W1, CTNNAL1, LRRC20, SLC45A2, HAND2, MGST2, FAM178B, PRMT6, PRR5, PAK4, PAK6, WDR81, DCPS, TMEM184B,
SERPINF1, KATNA1, LHFPL6, TMEM179B, DENND1C, DHRSX, OGDH, ALDH4A1, NANOS1, RDH5, TMEM139, MITF, SELENBP1, FIS1, KLHDC8B, NMRK2, AC007325.2, ABCD1, CLDN19, PIP5K1C, HPN, GRAMD4, SLC18A3, PI4K2A, ATOX1,
GCAT, GSTP1, MON1A, CYB561D2, TEX264, ISOC2, SPNS1, MFRP, SEMA3B, BAIAP2L2, SCAMP3, NAGLU, LRRN2, ALG12, LMF1, SMIM1, HIBADH, PLD5, FBP2, HDAC11, GPR143, SPATA20, PPFIBP2, SLC16A14, PLTP,
DHCR7, EEFSEC, MAN2A1, SLC2A12, SLC19A1, PTH, CST3, PDPN, REEP5, CRYL1, CCNP, GMPR, GSTK1, TMEM147, ABHD14B, ZDHHC1, CLPTM1, B9D1, SLC61A1, C17orf107, SLC29A4, NPC2, CTDSP1, LRAT, COL8A2,
CTSD, AC005682.6, HSD17B14, COLEC12, TMEM98, SPNS2, TMEM191A, DIPK1A, ARHGAP1, ITPKB, CD276, GSTA1, ANAPC2, MOCS1, TMEM255A, GAMT, MYRF, DAAM2, IGFALS, CHID1, BMF, EXTL3, HIGD2A, INPP5K, CSTB,
AGTRAP, COPE, NOG, CSF1R, ERF, AKR7A2, GDF1, ZMYND15, AQP11, THOP1, G6PC3, BBLN, CCDC159, SERF2, DUSP4, TMEM35B, ACER1, ADSS1, ALDH3B1, DPP7, AKT2, LCN10, TSPAN10, FAM234A, TYR,
CPVL, TTC38, DGCR6L, BLVRB, SCT, SDC2, GLMP, TMEM120A, SLC39A12, WDR24, ENPP2, PYGM, ATRAID, KCNQ1, TMEM141, RILP, PGAP6, FCGRT, VILL, RHBDD3, PDK2, TMEM115, RFTN1, TMEM86A, TTLL4,
OR7E29P, METRNL, ALG3, SYNGR2, EPHX1, BCO1, TMEM256, ST6GALNAC2, NUDT14, DPM2, CDKN1C, CERS1, STIM2, TSPAN15, INTS5, TMEM208, TTR, ZFPL1, H6PD, HLA-U, GNA14, ATP6V0E1, NUCB1, SELENOW, HORMAD2

Transcription factor: TFEB (transcription factor EB)
